Organism: Gallus gallus
Source: Gene Ontology annotations
Aspect: biological process
Evidence codes: ISS sequence or structural similarity

Genes annotated directly (1):
- ATG4B (autophagy related 4B cysteine peptidase): involved in, ISS

GO term: otolith mineralization completed early in development
The formation of otoliths during embryogenesis with completion in early postembryonic development. Formation occurs by precipitation of specific crystal forms of calcium carbonate around an organic core of extracellular matrix proteins. Otoconia (otoliths) are small (~10 micron) dense extracellular particles present in the otolith end organs of the vertebrate inner ear.
Identifier: GO:0031173
Synonyms: otoconia mineralization; otoconium mineralization
Parent terms: is a otolith mineralization
